# telomere maintenance via telomere trimming

Organism: Homo sapiens
Source: Harmonizome dataset GO Biological Process Annotations 2025
Set type: biological process
Association: gene-biological process associations from curated gene annotations
Measurement: association by literature curation

Genes (11):
ERCC1, EXO1, TERF1, SLX1A, XRCC3, SMARCAL1, ARTN, WRN, BLM, DNA2, SLX4

Link: http://amigo.geneontology.org/amigo/term/GO:0090737
